Organism: Homo sapiens
Source: GenCC gene-disease validity submissions

Genes (1):
- FOCAD (focadhesin): moderate (autosomal recessive, Ambry Genetics); strong (autosomal recessive, PanelApp Australia) PMID:35864190

Disease: liver disease, severe congenital
Identifier: MONDO:0859273
